Organism: Homo sapiens
Source: Harmonizome
Sets of proteins targeted by drugs by data aggregation

OGA (THIAMET-G)
ADRA1D ((S)-41)
ADRB1, ADRB2, ADRA2C, ADRA1B, ADRA1D, ADRA1A (BUCINDOLOL HYDROCHLORIDE)
IL11RA (BONE METASTASIS TARGETING PEPTIDE-11)
GPR55, CYP2C9, CYP2C19 (AM281)
RPS6KA3 (BIX 02565)
BRCA1 (7-HYDROXYFLAVONE; A hydroxyflavonoid that has formula C15H10O3. (Chemical Entities of Biological Interest Ontology, CHEBI_2268))
GALR3, ADRB2 (RITODRINE HYDROCHLORIDE)
SLC6A1, ABAT (TIAGABINE HYDROCHLORIDE)
BRCA1 (2-PHENYLQUINOLINE)
AR (JNJ-63576253)
PPARD, AR (EMETINE HYDROCHLORIDE)
RGS4 (5-HYDROXYFLAVONE)
ADORA3 (VUF8504)
AGTR1 (TRV-120027)
RORC, SMAD3, BAZ2B, NFE2L2, AR (OXYQUINOLINE)
ABCC1 (DOFEQUIDAR FUMARATE)
ALOX15 (DL-TRYPTOPHAN)
RXRA, PPARD, VDR, NFE2L2, AR (TRIBUTYLTIN-OXIDE)
SIRT1 (SELISISTAT)
BACE1 (LY-2811376)
ACE, AR (BENAZEPRIL HYDROCHLORIDE)
LSS (RO 48-8071)
CASP9, CASP3 (CHEMBL:CHEMBL483849)
CYP2C19, ESR1, AR (17-ALPHA-HYDROXYPROGESTERONE)
GABRR2, GABRR3, GABRR1 (TRANS-3-ACPBPA)
ADRA2B, ADRA2A, ADRA2C ([3H]MK-912)
NRAS, BCL2 (BCL-2 INHIBITOR BCL201)
ADORA1, ADORA3, ADORA2A ((R,S)-PHPNECA)
PBRM1 (CTLA-4-TARGETING AGENT)

Collection: DGIdb Drug Targets 2026
